Organism: Homo sapiens
Source: Human Protein Atlas

Genes (119):
AAK1, ABHD14A, ABTB3, ACSL6, AK5, AKAP7, AKTIP, AMIGO2, ANKH, ARHGEF4, ASDURF, BCL11B, BEX5, BLMH, BOLA3, C1R, C20orf204, CACNA2D2, CAMK4, CAPN5, CCDC144A, CCDC61, CD3D, CD3E, CD3G,
CD40LG, CD6, CD8A, CD8B2, CDK20, CFAP36, CISH, CYP24A1, DCBLD1, DHRS3, DOCK9, DRC2, ENSG00000249209, FAM107B, FAM171A1, FAM241B, GCAT, GIMAP5, GIMAP7, GRAP2, GSDMB, HIVEP2, HKDC1, HNRNPA1, HOXB2,
HTR6, IGHJ2, IKZF5, INPP4B, INTS10, ISY1-RAB43, KCNA3, KCNH3, KRT1, LAPTM4B, LCK, LEPROTL1, LGALS3BP, LY9, MAPDA, MBIP, METTL5, MGAT4A, MID2, MLLT3, MOCS2, MT1F, MT1X, MTERF2, N4BP2L2,
NBL1, NDFIP1, NIT2, NMRK1, NSG1, PAGE5, PAQR8, PCMTD2, PIP4K2B, PRKCA, RAB19, RALA, RFESD, RNF157, RTN4R, SCML4, SKAP1, SLC25A34, SLC29A2, SPOCK2, SUSD4, TAF9B, TESPA1, THEMIS, TJP3,
TMEM123, TMEM204, TMIE, TPT1, TRAJ20, TRAJ25, TRAJ32, TRAJ45, TRAJ46, TRAV1-1, TRBV10-1, TRBV23-1, TRIM4, VMA21, XYLT2, ZBTB25, ZNF337, ZNF83, ZSCAN25

Gene class: Blood expression cluster 11: T-cells - Unknown function
